Relations of Homo sapiens MIR182 in curated interaction databases, through Pathway Commons

MIR182 interacts with AGO2 (BioGRID) [PMID 29955039]; UBAC2 (BioGRID) [PMID 32913183].